Adenosine kinase (ADK)
Therapeutic Target Database, clinical trial target

Gene: ADK
Synonyms: Adenosine 5'-phosphotransferase; AK
Class: Kinase
EC number: EC 2.7.1.20
Function: Serves as a potential regulator of concentrations of extracellular adenosine and intracellular adenine nucleotides. ATP dependent phosphorylation of adenosine and other related nucleoside analogs to monophosphate derivatives.

Drugs by highest clinical status
Phase 1: GP-3269 (inhibitor)
Terminated: ABT-702 (inhibitor); GP-683 (inhibitor); A-134974 (inhibitor)
Investigative: 5'-iodotubercidin (inhibitor); MB-03966 (inhibitor); 5-iodo,5'-deoxytubercidin (inhibitor); 6-Benzylthioinosine (inhibitor); Iodotubercidin (inhibitor); GP515 (inhibitor)
